Organism: Drosophila melanogaster
Source: Alliance of Genome Resources curated wild-type expression

Genes expressed here (1):
- TyrRII (Tyramine receptor II): (third instar larval stage, in situ reporter) PMID:25743690

Further genes annotated to more specific terms (28):
Wnt4, sd, ko, kn, tey, Drl-2, Csp, nSyb, CG6867, vg, shakB, Sulf1, cact, CaMKII, NetB, Kr, dl, caps, side-VI, nau, Ip6k, ago, NT1, l(3)H94, Ptx1,
Tl, mtSSB, spz5

Structure: A1-7 longitudinal muscle cell
Any muscle cell (FBbt:00005074) that is part of some A1-7 longitudinal muscle (FBbt:00058427).
Identifier: FBbt:00000598
Parent terms: is a longitudinal muscle cell; is a hypodermal muscle cell of A1-7; part of A1-7 longitudinal muscle
Child terms with annotated genes: muscle cell of A1-7 lateral longitudinal muscle 1 (8); A1-7 ventral longitudinal muscle cell (24); abdominal 1 longitudinal muscle cell (4); abdominal 2 longitudinal muscle cell (2); abdominal 7 longitudinal muscle cell (3)
